# osteosclerotic metaphyseal dysplasia

Organism: Drosophila melanogaster
Source: Alliance of Genome Resources disease annotations
Evidence codes: IEA electronic annotation

A metaphyseal dysplasia that is characterized by distinctive radiographic changes, including osteosclerosis localized predominantly to the metaphyses of the long bones and that has material basis in homozygous mutation in the LRRK1 gene on chromosome 15q26.

Associated genes (1):
- Lrrk (Leucine-rich repeat kinase): implicated via orthology, IEA based on LRRK1 (Hsa)

Identifier: DOID:0081111
Synonyms: LRRK1-RELATED CONDITION; OSMD
Parent terms: is a autosomal recessive disease; is a metaphyseal dysplasia; is a osteosclerosis; is a Muscle Hypotonia; is a Developmental Disabilities
